TG(18:3(9Z,12Z,15Z)/22:5(7Z,10Z,13Z,16Z,19Z)/18:3(9Z,12Z,15Z))
Homo sapiens, Harmonizome dataset HMDB Metabolites of Enzymes

Link: http://www.hmdb.ca/metabolites/HMDB55337
Set type: metabolite
Association: protein-metabolite associations by manual literature curation
Measurement: association by literature curation

Genes (34):
APOA1 APOA4 APOA5 APOB APOC3 APOE CD36 CEL CES1 CETP CPT1A CPT1B CPT2 DGAT1 DGAT2 LIPA LIPC LIPE LIPF LIPG LPL MGLL MOGAT1 MOGAT2 MOGAT3
MTTP P4HB PLB1 PNLIP PNLIPRP1 PNLIPRP2 PNPLA3 PNPLA4 SLC27A1
